Transcription factor: ZNF14 (zinc finger protein 14)
Species: Homo sapiens
Database: ChEA3 tissue library, pancreas
Content: genes co-expressed with the factor in samples of this tissue

Co-expressed genes (300):
NSUN3, ZNF510, GIN1, ARL14EP, TRIM23, MINDY3, OBI1, ZNF613, ZNF615, ZNF709, ZNF350, ZNF25, TMEM170B, ZNF790, CRNKL1, ZNF845, SNIP1, BLOC1S5, ARMC8, UBE2W, OMA1, RAB33B, ZNF143, ZNF227, THAP9,
RABEP1, ZNF484, LIN7C, THAP5, TIMM10B, ZNF17, GTF2B, ZNF879, ZNF420, WDR20, PRPF18, CEP120, HELQ, RSBN1, ZNF235, CDC40, ZNF616, PRMT9, ZNF649, ZNF155, SPAST, FGFR1OP2, RBM18, CNOT6L, PPP2R3C,
ZNF180, ZSCAN32, LZIC, TIGD6, ZNF267, ZNF45, ATF2, ZNF57, ZNF304, ZNF624, PAPOLG, RAPGEF6, POLR2M, C3orf38, USP45, TXNDC16, KLHL8, IFT88, SNX2, MRPS31P4, RPL5, ZNF184, TMLHE, DCUN1D1, RPL22,
C1orf74, TRNT1, SIKE1, ZNF852, FAM169A, VCPIP1, MFAP1, RAB30, SAR1A, UQCRB, ZNF81, MAP2K4, TBCEL, RAB8B, RP11-403I13.4, METTL14, ZXDA, STAT4, ZCCHC10, ZNF570, ZBED8L, LRRC49, FBXO30, BBS12, RO60,
ZNF148, EPS15, METTL25, GTF2E1, ZNF134, POLR1F, FPGT, ZFP1, ZNF627, CDADC1, SGTB, QRSL1, ABHD10, ING3, MSANTD4, RPL31, ZNF136, BRAP, PRPF38A, ZNF559-ZNF177, SENP6, DDX59, TRAPPC13, TTC1, FAM204A,
ACADM, DNAJA2, PARG, TIGD4, SNTG2, DDX6, RP11-849F2.7, ZFP28, MIER1, AGGF1, BTF3L4, FAM114A2, FBXL4, LIN54, CRBN, MED6, CCDC121, SP4, GLOD4, ZNF277, ZNF140, MAN1A2, ZBTB6, RNF2, ZFAND6,
RPL26, MRPS31, RAB39A, TTC33, OXNAD1, ABRAXAS2, CREB1, MRPS31P5, BBS9, ZNF2, ZNF79, SKIC8, RP11-113D6.10, VPS50, MROH8, LYSMD3, SLC25A51, VPS33A, ZNF253, SMU1, SAMD3, ZNF256, FOXN2, UFSP2, ACTR6,
ZNF175, DCUN1D4, CSTF3, C9orf72, ALKBH3, SEC22A, MTRF1L, BBS7, ZNF271P, KATNA1, EAF2, PFDN5, APPL1, PPIL4, NSL1, VPS4B, ATG4C, HIPK3, RPL21, R3HCC1L, RPS3A, UBA3, POLK, ZKSCAN7, DNAJC27,
DCK, RPS23, RNF8, CTC-359D24.3, ZNF559, GPBP1, ZSCAN26, ARL6, TSNAX, RASGRP1, WDR47, ZNF23, ATPAF1, CARNMT1, NFYB, CDC14A, NGLY1, ZZZ3, DDX20, NACA, ATF1, ZCCHC4, PDCL, ZNF836, RELL1,
ZNF181, ZNF322, SIRAL1, KLHL11, ZNF222, ZNF583, NOAZFP, C10orf88, XRN1, ZFX, ELP3, ANKRD13C, ZNF407, ZNF418, CEPT1, AFG1L, C18ORF21, FAM117B, ZNF225, NGDN, PPM1A, MYNN, GKAP1, DPH5, SPOPL,
ZNF654, BCAS2, ZFAND4, OSBPL8, ZMAT2, ZMYM4, USP3, DNAJC8, ZFP62, GTF2A1, RSL24D1, RNF14, ASB7, SOCS4, CCDC178, DNAH14, RLIM, XPO4, MRPL50, ZNF564, ZFP90, PRKD3, PDCD10, MBLAC2, AGTPBP1,
ZBTB14, RC3H2, RIT1, WDR5B, FRG1, RLIG1, PUS3, SERGEF, ATG5, RNF34, KBTBD7, ZNF451, TTBK2, LCORL, EAF1, PCTP, ZSCAN12, SDE2, RPL34, ZBTB24, NRBF2, SHQ1, ASNSD1, PPP1R21, BTBD8
